Organism: Rattus norvegicus
Source: Enrichr library MoTrPAC 2023
Set type: genes responding to endurance training in rat tissues
Resource: https://motrpac-data.org/

Up-regulated or higher (19):
AABR07002870.2 Acox2 Agmo Cdh2 Cfhr4 Cpn2 Cxcl12 Cyp7a1 Echdc2 Igfbp1 Irgc Mmp15 Plce1 Sema3c Smarcb1 Sptbn2 Upp2 Vill Zfp622

Down-regulated or lower (54):
AABR07006049.2, AABR07044416.2, AABR07073400.1, Acnat1, Acot4, Acsm1, Acta1, Adra1b, Aldh1a2, Aldh1l2, Aspdh, C7, Cd79b, Ces2h, Clmn, Col6a1, Cyp2b1, Cyp2c12, Dio1, Dpyd, Eno2, Fcmr, Fmo1, Glyatl1, Hao1,
Hnf1b, Hsd17b6, Iyd, LOC108348048, Mbl2, Mlc1, Nid1, Pnpla2, Prps2, Rab3b, Rhod, RT1-Ba, RT1-Db1, Sbk1, Setd3, Slc13a3, Slc30a3, Slc6a13, Sp140, Spink1l, Sult2a2, Syt2, Tcea3, Tgfbr1, Tnf,
Tpsb2, Ttc39a, Ugt2b35, Vom2r44

Gene list: T30-Blood-Rna Male 4W
